# OIP5-AS1 (OIP5 antisense RNA 1)

Organism: Homo sapiens
Source: LncTarD

Positively regulated targets (38):
- AGPAT2 (1-acylglycerol-3-phosphate O-acyltransferase 2): Retinoblastoma, ceRNA(miR-340-5p), chemoresistance(+);PI3K/AKT/mTOR signaling pathway(+); PMID 30548308
- AGR2 (anterior gradient 2, protein disulphide isomerase family member): Pancreatic cancer, ceRNA(miR-342-3p), cell growth(+);AKT/ERK signaling pathway(+); PMID 32157498
- ANO1 (anoctamin 1): Gastric cancer, ceRNA(miR-422a), cell proliferation(+);colony formation(+);apoptosis process(-);cell growth(+); PMID 32147682
- ATG5 (autophagy related 5): Osteosarcoma, ceRNA(miR-153), angiogenesis(+);cell autophagy(+); PMID 34150009
- BCL2 (BCL2 apoptosis regulator): Lung adenocarcinoma, ceRNA(miR-448), oncogenic role(+); PMID 29247949
- C1QTNF3 (C1q and TNF related 3): Ischemic stroke, ceRNA(miR-186-5p), apoptosis process(+);inflammatory response(+); PMID 33516048
- CCNG1 (cyclin G1): Ovarian cancer, ceRNA(miR-128-3p), cell viability(+);cell migration(+);cell invasion(+);glycolysis(+);apoptosis process(-); PMID 33760168
- CDK14 (cyclin dependent kinase 14): Osteosarcoma, ceRNA(miR-223), tumorigenesis(+); PMID 30119217
- DNMT1 (DNA methyltransferase 1): Kaposi's sarcoma, ceRNA(miR-218-5p), cell proliferation(+);cell invasion(+);cell migration(+); PMID 30699189
- DYRK1A (dual specificity tyrosine phosphorylation regulated kinase 1A): Colorectal cancer, ceRNA(miR-369-3p), radioresistance(-); PMID 29773344
- FN1 (fibronectin 1): Osteosarcoma, ceRNA(miR-200b-3p), chemoresistance(+); PMID 30204936
- FOXD1 (forkhead box D1): Pancreatic ductal adenocarcinoma, ceRNA(miR-429), cell proliferation(+);cell migration(+);epithelial to mesenchymal transition(+);cell growth(+);ERK signaling pathway(+); Esophageal cancer, ceRNA(miR-30a-5p), cell proliferation(-);cell migration(-); PMID 32669972, 34446141
- FOXM1 (forkhead box M1): Pancreatic cancer, ceRNA(miR-320b), WNT/beta-catenin signaling pathway(+);apoptosis process(-);cell proliferation(+);cell invasion(+);cell migration(+); PMID 33782807
- GLO1 (glyoxalase I): Breast cancer, ceRNA(miR-216a-5p), cell proliferation(-);cell migration(-);cell invasion(-);apoptosis process(+); PMID 32916503
- GLS (glutaminase): Melanoma, ceRNA(miR-217), cell growth(+);cell migration(+); PMID 30779126
- HMGB1 (high mobility group box 1): House dust mite-induced inflammatory response, ceRNA(miR-143-3p), apoptosis process(+); Cerebrovascular disease, ceRNA(miR-98-5p), TLR4/NF-kB signaling pathway(+);cell proliferation(-);apoptosis process(+);inflammatory response(+);oxidative stress(+); PMID 33174035, 32990894
- IL13 (interleukin 13): Chronic obstructive pulmonary disease, ceRNA(miR-410-3p), cell viability(+);apoptosis process(+);inflammatory response(-); PMID 34872453
- ITGA6 (integrin subunit alpha 6): Cervical cancer, ceRNA(miR-143-3p), cell proliferation(+);cell invasion(+); PMID 30188591
- KLF10 (KLF transcription factor 10): Multiple myeloma, ceRNA(miR-410), PTEN/PI3K/AKT signaling pathway(-);cell proliferation(-);apoptosis process(+); PMID 28796257
- MTDH (metadherin): Urinary bladder cancer, ceRNA(miR-217), cell proliferation(+);cell invasion(+); PMID 33928606
- MYC (MYC proto-oncogene, bHLH transcription factor): Diabetic retinopathy, ceRNA(miR-449c), cell viability(-); PMID 32655995
- NOB1 (NIN1 (RPN12) binding protein 1 homolog): Hemangioma, ceRNA(miR-195-5p), cell proliferation(+);cell invasion(+);cell migration(+);angiogenesis(+); PMID 31068824
- NRP1 (neuropilin 1): Oral squamous cell carcinoma, ceRNA(miR-338-3p), cell proliferation(+);cell migration(+);cell invasion(+);cell growth(+); PMID 31369989
- OIP5 (Opa interacting protein 5): Urinary bladder cancer, prognosis;cell proliferation(+);apoptosis process(-); PMID 30485498
- OLR1 (oxidized low density lipoprotein receptor 1): Atherosclerosis, ceRNA(miR-320a), apoptosis process(+);cell viability(-); PMID 32072428
- ROCK1 (Rho associated coiled-coil containing protein kinase 1): Cervical cancer, ceRNA(miR-143-3p), cancer progression(+);cell proliferation(+);apoptosis process(-); PMID 31939597
- RTL1 (retrotransposon Gag like 1): Multiple sclerosis, cancer progression(-);; PMID 30815864
- SLC7A11 (solute carrier family 7 member 11): Prostate cancer, ceRNA(miR-128-3p), cell viability(-); PMID 34051661
- SMAD3 (SMAD family member 3): Cervical cancer, ceRNA(miR-143-3p), cell migration(+);cell invasion(+); PMID 30341904
- SNAI1 (snail family transcriptional repressor 1): Ovarian cancer, ceRNA(miR-34a), cell migration(+);cell invasion(+); PMID 33092644
- SOX2 (SRY-box transcription factor 2): Breast cancer, sponge, cancer progression(+); PMID 30443959
- SOX4 (SRY-box transcription factor 4): Hepatocellular carcinoma, ceRNA(miR-363-3p), cancer progression(+);cell proliferation(+);apoptosis process(-); PMID 32042127
- TUB (TUB bipartite transcription factor): Aortic dissection, ceRNA(miR-143-3p), cell proliferation(+);cell invasion(+); PMID 33577845
- TWIST1 (twist family bHLH transcription factor 1): Aortic valve disease, ceRNA(miR-149b), cancer progression(-); PMID 30846207
- VOPP1 (VOPP1 WW domain binding protein): Esophageal cancer, ceRNA(miR-30a), cell proliferation(+);cell migration(+);cell invasion(+); PMID 34386073
- XIAP (X-linked inhibitor of apoptosis): Papillary thyroid carcinoma, ceRNA(miR-429), cell proliferation(+);cell metastasis(+); PMID 34155880
- YAP1 (Yes1 associated transcriptional regulator): Malignant glioma, cell proliferation(+);cell migration(+);Notch signaling pathway(-); PMID 28189759
- ZEB1 (zinc finger E-box binding homeobox 1): Hepatoblastoma, ceRNA(miR-186a-5p), cell proliferation(+);cell metastasis(+);epithelial to mesenchymal transition(+); PMID 29475118

Negatively regulated targets (10):
- ELAVL1 (ELAV like RNA binding protein 1): Cervical cancer, ceRNA(miR-424), cell proliferation(-); PMID 26819413
- GSK-3beta: Atherosclerosis, interact with protein, apoptosis process(+); PMID 30972206
- miR-25-3p: Intervertebral disc degeneration, sponge, cell proliferation(-);apoptosis process(+);ECM degradation(+);inflammatory response(+); PMID 34872452
- miR-26a-5p: Atherosclerosis, sponge, cell proliferation(-);apoptosis process(+);inflammatory response(+); PMID 32833899
- miR-30c-5p: Kidney disease, sponge, epithelial to mesenchymal transition(+);fibrotic((+); Atherosclerosis, sponge, cell injury(+);NF-kB signaling pathway(+); PMID 32519534, 33867356
- miR-378a-3p: Lung cancer, sponge, prognosis;cell proliferation(+); PMID 29897167
- MIR137 (microRNA 137): Colon cancer, chemoresistance(+); PMID 32308348
- MIR203A (microRNA 203a): Nasopharynx carcinoma, sponge, apoptosis process(-);cell migration(+);cell invasion(+); PMID 33628831
- MIR641 (microRNA 641): Gastric cancer, sponge, cell proliferation(+);cell cycle(+);; PMID 31858545
- Wnt-7b: Malignant glioma, ceRNA(miR-410), cell growth(+);cell invasion(+);cell migration(+);apoptosis process(-); PMID 30498093

Targets, other relation (1):
- PLK2 (polo like kinase 2): Parkinson's disease, ceRNA(miR-126), cell autophagy(+); PMID 33161106
